# PLRG1

Organism: Homo sapiens
Source: Enrichr library huMAP
Set type: proteins that physically interact with the named protein or belong to its complex
Resource: http://proteincomplexes.org/

Genes (18):
SART1, SNW1, CPSF6, ISY1, SMNDC1, SNRPD1, PRPF19, SNRPD2, SF3A1, SF3A3, CDC5L, CCDC12, SF3A2, AQR, SF3B3, XAB2, PPIE, PRPF6
